Undifferentiated leukemia
Homo sapiens, DisGeNET, all sources

UMLS: C1378511
Class: Neoplastic Process

Score 0.1 to 0.3 (1):
KMT2A

Score below 0.1, mostly text-mined (119):
TAL1, CD34, KRT7, SCLY, CD38, BCR, CTNNB1, HOXA9, MEIS1, ABL1, ADGRE5, CCR7, EIF4E, MECOM, FGFR1, LMO2, TBX1, CXCR4, TNFSF10, KDM1A, ADGRE2, ADA, AHR, AKT1, ALOX15,
BCAT1, BCL2, BCL6, BMI1, CASP9, RUNX1, CBFA2T3, CREB1, CREBBP, CSF1R, CTSG, DNMT3B, EVPL, EZH2, F2R, FANCB, FOXM1, FLT3, FN1, GATA1, GATA2, GLI2, NR3C1, HHEX, HIF1A,
HLF, HSPA5, IGF1, IGHE, IL2RA, IL3, CXCL8, ISG20, ITGA2B, ITGB3, JAK2, KDR, KIT, LYL1, MEF2C, MUC1, MYH11, NRAS, PBX3, ABCB1, PML, PPARG, PRKAA1, PRKCH, OPN1LW,
RELA, RRAS, CCL3, PMEL, STIL, SIX1, SNRPN, SPI1, STAT5A, STAT5B, ZEB1, TERT, TP53, VEGFA, ZMYM2, CNTNAP1, MBD2, IL33R, SMC4, TSPAN3, CD96, SYNCRIP, COLEC10, IGF2BP1, KDM5B,
IKZF2, KLRK1, CD93, TBC1D9, PDE7B, PCDH17, EGLN1, TET2, TMEM132A, TRIM62, PAG1, PCBP4, SALL4, CLEC12A, INKA1, MIR126, HOTAIR, KLRC4-KLRK1, COMMD3-BMI1
